Organism: Homo sapiens
Source: Human Phenotype Ontology gene annotations

Genes with this phenotype in their diseases (9):
- ARID1B (AT-rich interaction domain 1B): Coffin-Siris syndrome 1 (OMIM:135900)
- CDC45 (cell division cycle 45): Meier-Gorlin syndrome 7 (OMIM:617063, 8/11)
- FKBP10 (FKBP prolyl isomerase 10): Kuskokwim syndrome (ORPHA:1149, very frequent)
- GDF5 (growth differentiation factor 5): acromesomelic dysplasia 2A (OMIM:200700)
- ORC1 (origin recognition complex subunit 1): Meier-Gorlin syndrome 1 (OMIM:224690)
- ORC6 (origin recognition complex subunit 6): Meier-Gorlin syndrome 3 (OMIM:613803)
- RBM8A (RNA binding motif protein 8A): Thrombocytopenia-absent radius syndrome (ORPHA:3320, frequent)
- RECQL4 (RecQ like helicase 4): RAPADILINO syndrome (ORPHA:3021, frequent); Baller-Gerold syndrome (ORPHA:1225, frequent); rapadilino syndrome (OMIM:266280, 12/14)
- TBX4 (T-box transcription factor 4): Coxopodopatellar syndrome (ORPHA:1509, very frequent)

Further genes annotated to more specific terms (25):
- ANAPC1 (anaphase promoting complex subunit 1)
- BHLHA9 (basic helix-loop-helix family member a9)
- CDC6 (cell division cycle 6)
- CDT1 (chromatin licensing and DNA replication factor 1)
- CHRNG (cholinergic receptor nicotinic gamma subunit)
- CRELD1 (CRELD disulfide isomerase 1)
- DONSON (DNA replication fork stabilization factor DONSON)
- ESCO2 (establishment of sister chromatid cohesion N-acetyltransferase 2)
- GINS3 (GINS complex subunit 3)
- GJB2 (gap junction protein beta 2)
- GJB6 (gap junction protein beta 6)
- GMNN (geminin DNA replication inhibitor)
- KAT6B (lysine acetyltransferase 6B)
- LMBR1 (limb development membrane protein 1)
- LMX1B (LIM homeobox transcription factor 1 beta)
- ORC4 (origin recognition complex subunit 4)
- PITX1 (paired like homeodomain 1)
- PRMT7 (protein arginine methyltransferase 7)
- SHH (sonic hedgehog signaling molecule)
- SHOX (SHOX homeobox)
- SOX9 (SRY-box transcription factor 9)
- STXBP1 (syntaxin binding protein 1)
- UBR7 (ubiquitin protein ligase E3 component n-recognin 7)
- WNT7A (Wnt family member 7A)
- ZSWIM6 (zinc finger SWIM-type containing 6)

Phenotype: Aplasia/Hypoplasia of the patella
Absence or underdevelopment of the patella.
Identifier: HP:0006498
Synonyms: Absent or hypoplastic patellae; Absent/hypoplastic patella; Absent/small kneecap; Absent/underdeveloped kneecap; Aplastic or hypoplastic patellae; Hypoplastic or absent patella
Parent terms: is a Abnormal patella morphology; is a Aplasia/hypoplasia involving bones of the lower limbs
Child terms with annotated genes: Patellar hypoplasia (15); Patellar aplasia (23)
